Organism: Canis lupus familiaris
Source: Gene Ontology annotations
Aspect: biological process
Evidence codes: IBA biological aspect of ancestor; IEA electronic annotation; IMP mutant phenotype

Genes annotated directly (5):
- FREM2 (FRAS1 related extracellular matrix 2): involved in, IBA
- PRRC1 (proline rich coiled-coil 1): involved in, IBA
- DLG1 (discs large MAGUK scaffold protein 1): involved in, IMP PMID:21849460
- SCRIB (scribble planar cell polarity protein): involved in, IMP PMID:21849460
- FRAS1 (Fraser extracellular matrix complex subunit 1): involved in, IBA

Genes annotated directly: involved in, IEA (5):
CXADR ILDR1 LSR PIWIL4 PKP3

Further genes annotated to more specific terms (14):
- TFF1 (trefoil factor 1)
- VSIG1 (V-set and immunoglobulin domain containing 1)
- TLR9 (toll like receptor 9)
- TLR4 (toll like receptor 4)
- IL10RA (interleukin 10 receptor subunit alpha)
- STRAP (serine/threonine kinase receptor associated protein)
- TFF2 (trefoil factor 2)
- CRACD (capping protein inhibiting regulator of actin dynamics)
- PBLD (phenazine biosynthesis like protein domain containing)
- NOD2 (nucleotide binding oligomerization domain containing 2)
- TFF3 (trefoil factor 3)
- INAVA (innate immunity activator)
- MUC4 (mucin 4, cell surface associated)
- SOX9 (SRY-box transcription factor 9)

GO term: epithelial structure maintenance
A tissue homeostatic process required for the maintenance of epithelial structure.
Identifier: GO:0010669
Parent terms: is a tissue homeostasis
Child terms with annotated genes: maintenance of gastrointestinal epithelium (14)
